Gene list: passage
Species: Homo sapiens
Database: Harmonizome dataset GeneRIF Biological Term Annotations
Set type: biological term
Association: gene-biological term associations from literature-supported statements describing functions of genes
Measurement: association by literature curation

Genes (39):
- SRC (SRC proto-oncogene, non-receptor tyrosine kinase)
- ACAN (aggrecan)
- EDNRB (endothelin receptor type B)
- LMNA (lamin A/C)
- SUPT16H (SPT16 homolog, facilitates chromatin remodeling subunit)
- CHCHD4 (coiled-coil-helix-coiled-coil-helix domain containing 4)
- POMC (proopiomelanocortin)
- CXCR4 (C-X-C motif chemokine receptor 4)
- RAP1GDS1 (Rap1 GTPase-GDP dissociation stimulator 1)
- ESR1 (estrogen receptor 1)
- PGR (progesterone receptor)
- VEGFA (vascular endothelial growth factor A)
- SHH (sonic hedgehog signaling molecule)
- SERPINF1 (serpin family F member 1)
- TSC2 (TSC complex subunit 2)
- GJB2 (gap junction protein beta 2)
- CDKN2A (cyclin dependent kinase inhibitor 2A)
- TERT (telomerase reverse transcriptase)
- PRKCE (protein kinase C epsilon)
- CTSD (cathepsin D)
- IL6 (interleukin 6)
- PPARG (peroxisome proliferator activated receptor gamma)
- ECE1 (endothelin converting enzyme 1)
- MIR122 (microRNA 122)
- RHAG (Rh associated glycoprotein)
- CLDN3 (claudin 3)
- PTK2B (protein tyrosine kinase 2 beta)
- SIRT1 (sirtuin 1)
- GFER (growth factor, augmenter of liver regeneration)
- RAP1A (RAP1A, member of RAS oncogene family)
- PLAT (plasminogen activator, tissue type)
- ICAM1 (intercellular adhesion molecule 1)
- APP (amyloid beta precursor protein)
- MCOLN1 (mucolipin TRP cation channel 1)
- EDN1 (endothelin 1)
- ALG2 (ALG2 alpha-1,3/1,6-mannosyltransferase)
- CST1 (cystatin SN)
- S100B (S100 calcium binding protein B)
- WRN (WRN RecQ like helicase)
